# migraine without aura

Organism: Homo sapiens
Source: Harmonizome dataset DISEASES Text-mining Gene-Disease Association Evidence Scores
Set type: disease
Association: gene-disease associations from automated text-mining of biomedical literature
Measurement: association by text-mining

A migraine that is characterized by migraine headaches that are not accompanied by an aura. (Human Disease Ontology, DOID_12783)

Genes (126):
- CACNA1A (calcium voltage-gated channel subunit alpha1 A)
- GOLPH3 (golgi phosphoprotein 3)
- ATP1A2 (ATPase Na+/K+ transporting subunit alpha 2)
- CACNA1E (calcium voltage-gated channel subunit alpha1 E)
- TRPM8 (transient receptor potential cation channel subfamily M member 8)
- PRDM16 (PR/SET domain 16)
- KCNK18 (potassium two pore domain channel subfamily K member 18)
- KCNS3 (potassium voltage-gated channel modifier subfamily S member 3)
- CALCA (calcitonin related polypeptide alpha)
- MTHFR (methylenetetrahydrofolate reductase)
- DRD4 (dopamine receptor D4)
- ITPK1 (inositol-tetrakisphosphate 1-kinase)
- KCNK12 (potassium two pore domain channel subfamily K member 12)
- DRD2 (dopamine receptor D2)
- HCRTR2 (hypocretin receptor 2)
- KCNB2 (potassium voltage-gated channel subfamily B member 2)
- DRD3 (dopamine receptor D3)
- PRRT2 (proline rich transmembrane protein 2)
- ASTN2 (astrotactin 2)
- RNASE2 (ribonuclease A family member 2)
- HTR1A (5-hydroxytryptamine receptor 1A)
- HTR1B (5-hydroxytryptamine receptor 1B)
- KCNJ9 (potassium inwardly rectifying channel subfamily J member 9)
- MAOA (monoamine oxidase A)
- SLC24A4 (solute carrier family 24 member 4)
- TSPAN2 (tetraspanin 2)
- ATP2C2 (ATPase secretory pathway Ca2+ transporting 2)
- HTR6 (5-hydroxytryptamine receptor 6)
- DRD5 (dopamine receptor D5)
- TBX15 (T-box transcription factor 15)
- SLC6A4 (solute carrier family 6 member 4)
- NOTCH3 (notch receptor 3)
- PHACTR1 (phosphatase and actin regulator 1)
- HTR2C (5-hydroxytryptamine receptor 2C)
- DRD1 (dopamine receptor D1)
- MAVS (mitochondrial antiviral signaling protein)
- NOTCH4 (notch receptor 4)
- HTR2B (5-hydroxytryptamine receptor 2B)
- TAAR1 (trace amine associated receptor 1)
- PPBP (pro-platelet basic protein)
- HTR2A (5-hydroxytryptamine receptor 2A)
- HCRTR1 (hypocretin receptor 1)
- CACNB2 (calcium voltage-gated channel auxiliary subunit beta 2)
- HCRT (hypocretin neuropeptide precursor)
- PRAMEF6 (PRAME family member 6)
- STX1A (syntaxin 1A)
- PRL (prolactin)
- SULT1A4 (sulfotransferase family 1A member 4)
- NPS (neuropeptide S)
- POMC (proopiomelanocortin)
- MEF2D (myocyte enhancer factor 2D)
- TRPV3 (transient receptor potential cation channel subfamily V member 3)
- PNKD (PNKD metallo-beta-lactamase domain containing)
- NRIP1 (nuclear receptor interacting protein 1)
- ANK3 (ankyrin 3)
- LTA (lymphotoxin alpha)
- HAS1 (hyaluronan synthase 1)
- TNF (tumor necrosis factor)
- PDE5A (phosphodiesterase 5A)
- PDXP (pyridoxal phosphatase)
- MTHFD1 (methylenetetrahydrofolate dehydrogenase, cyclohydrolase and formyltetrahydrofolate synthetase 1)
- PNMA1 (PNMA family member 1)
- MAOB (monoamine oxidase B)
- KCNN3 (potassium calcium-activated channel subfamily N member 3)
- KCNK2 (potassium two pore domain channel subfamily K member 2)
- SCN9A (sodium voltage-gated channel alpha subunit 9)
- RAMP1 (receptor activity modifying protein 1)
- CD72 (CD72 molecule)
- ACE (angiotensin I converting enzyme)
- KCNQ3 (potassium voltage-gated channel subfamily Q member 3)
- MRS2 (magnesium transporter MRS2)
- HVCN1 (hydrogen voltage gated channel 1)
- SCN1A (sodium voltage-gated channel alpha subunit 1)
- MGAM (maltase-glucoamylase)
- CLNK (cytokine dependent hematopoietic cell linker)
- KCNE2 (potassium voltage-gated channel subfamily E regulatory subunit 2)
- CACNA1C (calcium voltage-gated channel subunit alpha1 C)
- PF4 (platelet factor 4)
- CYP4V2 (cytochrome P450 family 4 subfamily V member 2)
- TPT1 (tumor protein, translationally-controlled 1)
- LRP5 (LDL receptor related protein 5)
- FXYD1 (FXYD domain containing ion transport regulator 1)
- TREX1 (three prime repair exonuclease 1)
- ROCK2 (Rho associated coiled-coil containing protein kinase 2)
- NDUFS2 (NADH:ubiquinone oxidoreductase core subunit S2)
- KCNJ10 (potassium inwardly rectifying channel subfamily J member 10)
- IL1B (interleukin 1 beta)
- NSD2 (nuclear receptor binding SET domain protein 2)
- KIR2DL3 (killer cell immunoglobulin like receptor, two Ig domains and long cytoplasmic tail 3)
- NOVA2 (NOVA alternative splicing regulator 2)
- SULT1A1 (sulfotransferase family 1A member 1)
- KIR2DL1 (killer cell immunoglobulin like receptor, two Ig domains and long cytoplasmic tail 1)
- CASQ1 (calsequestrin 1)
- OR10K1 (olfactory receptor family 10 subfamily K member 1)
- NOS3 (nitric oxide synthase 3)
- FEN1 (flap structure-specific endonuclease 1)
- IFT122 (intraflagellar transport 122)
- TGFBR2 (transforming growth factor beta receptor 2)
- PNOC (prepronociceptin)
- DNAH8 (dynein axonemal heavy chain 8)
- MGP (matrix Gla protein)
- SEM1 (SEM1 26S proteasome subunit)
- IL1A (interleukin 1 alpha)
- VAT1 (vesicle amine transport 1)
- NOS2 (nitric oxide synthase 2)
- SLC6A3 (solute carrier family 6 member 3)
- CD70 (CD70 molecule)
- MTRR (5-methyltetrahydrofolate-homocysteine methyltransferase reductase)
- TAC1 (tachykinin precursor 1)
- SULT2B1 (sulfotransferase family 2B member 1)
- VWF (von Willebrand factor)
- SERPINB6 (serpin family B member 6)
- SP6 (Sp6 transcription factor)
- CST7 (cystatin F)
- EDNRA (endothelin receptor type A)
- F5 (coagulation factor V)
- COMT (catechol-O-methyltransferase)
- MFGE8 (milk fat globule EGF and factor V/VIII domain containing)
- PENK (proenkephalin)
- GRIA1 (glutamate ionotropic receptor AMPA type subunit 1)
- LEP (leptin)
- MMP9 (matrix metallopeptidase 9)
- CYP19A1 (cytochrome P450 family 19 subfamily A member 1)
- SKP1 (S-phase kinase associated protein 1)
- NPY (neuropeptide Y)
- TIMP2 (TIMP metallopeptidase inhibitor 2)
